microRNA set: glycine transmembrane transporter activity
Species: Mus musculus
Database: miEAA, miRPathDB GO Molecular function mature

microRNAs (13):
mmu-miR-294-3p, mmu-miR-1983, mmu-miR-105, mmu-miR-1b-3p, mmu-miR-291a-3p, mmu-miR-471-3p, mmu-miR-3470b, mmu-miR-302a-3p, mmu-miR-302b-3p, mmu-miR-3097-5p, mmu-miR-412-3p, mmu-miR-302d-3p, mmu-miR-295-3p
